GO term: dipeptidyl-peptidase activity
Species: Sus scrofa
Database: Gene Ontology annotations
Description: Catalysis of the hydrolysis of N-terminal dipeptides from a polypeptide chain.
Identifier: GO:0008239
Parent terms: is a exopeptidase activity
Aspect: molecular function
Evidence codes: IBA biological aspect of ancestor; IEA electronic annotation; ISS sequence or structural similarity

Genes annotated directly (4):
- DPP4 (dipeptidyl peptidase 4): enables, IEA; ISS
- FAP (fibroblast activation protein alpha): enables, IEA; IBA
- DPP8 (dipeptidyl peptidase 8): enables, IEA; IBA
- DPP9 (dipeptidyl peptidase 9): enables, IEA; IBA

Genes annotated directly: enables, IEA (4):
- DPP3 (dipeptidyl peptidase 3)
- APEH (acylaminoacyl-peptide hydrolase)
- DPP7 (dipeptidyl peptidase 7)
- CTSC (cathepsin C)
